# Glycerol Metabolism IV (Glycerophosphoglycerol)

Organism: Homo sapiens
Source: SMPDB, Enrichment Map gene sets

Genes (6):
- FBP1 (fructose-bisphosphatase 1)
- PRKG1 (protein kinase cGMP-dependent 1)
- eno
- pgi
- ppsA
- tpiA

Identifier: SMP0121312
